microRNA set: cytokine activity (GO:0005125)
Species: Rattus norvegicus
Database: miEAA, GO Annotations indirect mature

microRNAs (10):
rno-miR-150-5p, rno-miR-141-3p, rno-miR-29a-3p, rno-miR-200a-3p, rno-miR-378a-3p, rno-miR-203a-3p, rno-miR-27b-3p, rno-miR-29b-3p, rno-miR-190a-5p, rno-miR-30b-5p
